# caudal zona incerta

Organism: Mus musculus
Source: Enrichr library Allen Brain Atlas
Set type: genes expressed above or below the brain average in a brain structure
Resource: http://www.brain-map.org/

Up-regulated or higher (301):
Or51i1, Abca9, TP63, Pglyrp1, Batf3, Tmprss11e, Magohb, Kcns3, Zfp689, Gfra4, Dpy19l2, Ube3d, Leng1, Arhgap24, Orc3, Pbxip1, Pms1, Rps8, Itgae, Hydin, Rcan2, SLCO1B3, Depdc1b, Nova1, Glul,
Slc9a1, Ccdc7a, Plec, CYP2F1, Ankrd1, Slc6a16, Jag1, Ncapg, Frmd8, Chrnb3, Atpaf1, Plekhg1, Qdpr, Lcn8, Tnnt1, Cdh24, DYNLT1, Sftpd, Npas1, Opn3, Lca5l, Slc32a1, C9ORF152, Vav3, Myl6b,
Iqck, Adgrv1, Sema4d, Wnt3a, Syt9, C1ORF158, Fbxo9, Rpgr, Gucy2c, Dytn, Pbx3, Pla2g1b, Vash2, Isl2, Or51b6, Shd, Plb1, En1, Chrna9, Ppp3r2, Thoc1, Ntsr1, Gch1, Slitrk6, Tsks,
Gast, Tiprl, Hcn2, Hcrt, Mpv17l2, Il5, Upk3a, Ctsc, Dhrs13, Ints4, Zscan21, Carmil3, Sdc2, Tfcp2l1, Fn3k, Abhd12b, Entrep1, Aldh1l1, Tmprss3, Gad2, Dip2a, St6galnac1, Rgr, Fah, Snupn,
Fam98c, Clptm1l, KIAA1804, Krt31, Arhgap29, Pmch, Amn, Wdr86, Vangl1, Surf6, Hgsnat, Atp5pf, Pycr2, Lsamp, Wnt1, Dsg4, Mynn, Fhdc1, Crebzf, Rnase12, Sycp1, C11ORF52, Mepe, Ces5a, Rabgap1l,
Ptger2, Lamp2, Rgs17, Rpl35a, Slc18a2, Foxc1, Pax6, Klhl1, C17ORF85, Adamts19, Loxl3, Bpifb3, Qrich2, Cenpl, Tbc1d22a, Map4k2, Efcab5, Csrp1, Gk, Hsf5, Ptgs1, Fgf16, Zfhx3, Fam184a, Sebox,
Tcf7l2, Poldip3, Col11a1, Bud23, Ankrd24, Lrrtm4, ZNF778, Cfap251, Th, Dlk1, Tnfaip8l1, Slc45a1, Slc6a3, Xylt2, Slc28a1, Lix1, Tff1, Ccdc60, Spns3, Polr2m, Slc45a4, Pnkd, Bend6, Gpr146, Adcyap1,
Icam4, KIAA0355, Ddc, Tor1b, Chrna4, Abra, Cntnap4, Or4k1, Adgrf5, Aldh1a1, Mapk9, P2rx1, Pth1r, Samd4, Abca1, Crebl2, Slc10a2, Lss, Olig1, Aspa, Ntn1, Pou4f3, Ybey, Irf9, Itpripl1,
Pla2r1, Chordc1, Igdcc4, Mobp, Sh3d19, Dnajc3, Srpk3, Amotl1, Il33, Cd99l2, Atad5, Gjc1, F2r, Pkdrej, Tonsl, Wipi1, Dnhd1, Ppard, Capza1, C14ORF39, Lrch1, Fabp4, Tektl1, Qrfpr, Endod1,
Ccdc158, Rab37, Tcf7l1, Hmx3, Tlr9, C1ORF174, Fbxo36, Clcf1, Guca2a, Prpf40b, KIAA1407, Lap3, Casq1, Rhcg, Gtf3a, Rnase9, Ehf, Vwa5b2, Mme, Kcnh6, Pcdhb3, Or5a1, Rbm4, Il9r, Klhl25,
Il1b, Ptpn7, Nudt7, Ret, Txk, Dnpep, Dmbt1, Adamts15, Rilp, Ergic2, Aldoc, Nup155, Slc22a2, Rnd1, Pdcd1, Dnaaf19, OR7A17, Chaf1a, Lrrc3b, Iscu, Terb1, Nedd9, Surf1, Opalin, C4ORF51,
Fpr2, Tspan2, Igsf10, Ccdc82, Krt16, Tbc1d14, Ctps1, Pcdh11x, Nsmce3, Ydjc, Tmbim6, Ywhaq, Cftr, Cit, Rab30, Drd2, Hycc1, Vgll1, Vsx1, Mex3d, Zyg11a, Il12a, Ly6d, Zfhx4, Pitx2,
Eml2

Down-regulated or lower (300):
Abca12 Abcc6 Abcg2 Abcg8 Actn4 Acvr2a Adam18 Adam2 Adam29 Adamts12 Adora2b Adra2c Ahdc1 Aif1 Aldh1l2 Amigo3 Ankdd1b Anxa2 Aoc3 Aox1 Arhgap17 Arhgap9 Arl11 Arl14 Arl5b
Arpc2 Ascc3 Atf1 Atf5 Atp10b Atp5mc1 Axl B3galt1 B3gnt2 Bcl2a1a Boc Bola1 Bsnd Btk C11ORF91 C15ORF43 C16ORF46 C16ORF95 C17ORF67 C1QTNF9B C20ORF173 C2ORF81 C3ORF18 C3ORF30 C8b
C8ORF59 C9ORF9 Ca1 Ca5b Cacng1 Casp8 Ccdc182 Ccdc39 Ccdc63 Ccdc80 Ccdc83 Ccn4 Ccr8 Cd53 Celsr1 Cenph Cenpn Cfi Cflar Chpt1 Cib1 Cideb Cimap1a Cln8 Cndp1
Cnot8 Col27a1 Col4a6 Col5a1 Coq4 Cox4i2 Cpt1a Ctsz Cxcl10 Cxcr2 CXORF66 Cyb5rl Cyp24a1 Cyp26b1 CYP4F2 Cyyr1 Dedd2 Dhtkd1 Dmp1 Dnase1l1 Dpp3 Dpt Dpyd Dtna Dusp18
Eif4enif1 Elf3 Ephx1 Epyc Etfb Exoc5 F9 Fasl Fcgbp Fezf1 Fgd5 Foxi3 Foxred2 Foxs1 Fsip1 Fundc1 Gbp6 Gca Gdf9 Gemin5 Gipc2 Glis3 Glod5 Gmppb Gpx1
Greb1l Gsc Guca1a Gucy2d Hebp2 Hfm1 HIST2H3A Hpx Hscb Hsf2 Htr5a Ifne Igsf1 Il20 Iqcg Irf1 Itpr3 Kcnmb1 Kdm5c Kel KIAA0101 KIAA0391 Kirrel2 Klhdc8b Klk7
Krt28 Lad1 Layn Leo1 Lhfpl1 Lims1 Lmx1a LOC101929327 Lrrk2 Ltbp2 Ly6g5c Mageb5 Mapk4 Mapkapk3 Mcm6 Mcoln3 Mettl4 Mfsd1 Miox Mlana Mlf1 Mmp27 Morc4 Morn5 Mpp7
Mrgprg Mrpl24 Musk Mxd1 Myo1e Nagk Napsa Nfam1 Nfya Nipa2 Nras Nrm Nubp2 Nup153 Or1d2 OR1S1 OR4C45 Or56a4 Ormdl2 Pak6 Pard3b Parp9 Patl2 Pcdhgb1 Pcdhgb6
Pcdhgb7 Pcsk5 Pdia2 Pear1 Pgap3 Phf7 Pnrc2 Poli Ppef1 Ppil6 Ppp1r3d Prelp Prlhr Prmt6 Prss22 Psmb6 Psmd12 Pspn Ptgr1 Pygm Rab8b Rabl3 Rag2 Rgsl1 Rhbdd1
Rnf144b Rnf38 Rnf41 Rnf7 Robo4 Rpgrip1l Rsbn1l Rspo2 Rtn4ip1 Sall3 Scn3a Selenov Sephs2 SERHL2 Sfrp1 Sh2d1a Slamf9 Slc15a3 Slc23a3 Slc2a10 Slc35e4 Slc5a7 Slc67a2 Lat2 Slco1c1
Smad3 Smoc2 Smpdl3b Snai2 Socs3 Sp110 Spef2 Spmip8 Srsf11 Ss18 Stk36 Stx19 Sun3 Suox Susd3 Taar2 Tagln2 Tas1r1 Tbc1d8b Tbl1x Tecrl Tekt5 Tex101 Tfap2b Tlr8
Tmem190 Tmem45b Tmem52 Tmem74 Tom1l1 Tor3a Trmt9b Trpv2 Ttll4 Uba1 Ubl4a Usp53 Vgll2 Xkr9 Ybx1 Zbtb35 Zbtb37 Zbtb6 Zbtb7c Zdhhc19 Zfp711 Zfp82 ZNF184 ZNF558 ZNF627
